GO term: neutrophil differentiation
Species: Bos taurus
Database: Gene Ontology annotations
Description: The process in which a myeloid precursor cell acquires the specialized features of a neutrophil.
Identifier: GO:0030223
Synonyms: neutrophil cell differentiation; neutrophil granulocyte differentiation; neutrophil granulocytopoiesis
Parent terms: is a granulocyte differentiation
Aspect: biological process
Evidence codes: IEA electronic annotation; ISS sequence or structural similarity

Genes annotated directly (4):
- LBR (lamin B receptor): involved in, IEA
- LEF1 (lymphoid enhancer binding factor 1): involved in, IEA
- BAP1 (BRCA1 associated deubiquitinase 1): involved in, IEA
- JAGN1 (jagunal homolog 1): involved in, ISS; IEA
